Organism: Homo sapiens
Source: Harmonizome dataset GeneRIF Biological Term Annotations
Set type: biological term
Association: gene-biological term associations from literature-supported statements describing functions of genes
Measurement: association by literature curation

Genes (54):
TES, PDLIM4, PXN, LDB2, FHL1, MIR133A1, FERMT1, LDB3, PDLIM3, PDLIM1, MYBPH, FHL3, ROCK1, TJP1, IGF1, LIMK2, ISL1, RHOA, ENG, CSRP3, LMO4, MAPK1, S1PR1, LHX1, FHL2,
IGF2, PDLIM7, PDLIM5, LIMK1, CDX2, NPPA, TGFB1I1, CFL1, LASP1, TTN, LHX3, CCL19, SYNM, ZYX, LDB1, AJUBA, FSHB, CBLC, ABLIM3, PRKCA, ID2, REST, HOXA9, TPH2, NEWENTRY,
ALDH1A3, IGFBP5, AURKA, WTIP

Gene list: lim
